GO term: mitotic pre-replicative complex assembly
Species: Mus musculus
Database: Gene Ontology annotations
Description: Any pre-replicative complex assembly involved in mitotic cell cycle DNA replication.
Identifier: GO:1902985
Synonyms: nuclear pre-replicative complex assembly involved in mitotic cell cycle; pre-replicative complex assembly involved in mitotic cell cycle DNA replication
Parent terms: is a pre-replicative complex assembly involved in nuclear cell cycle DNA replication; is a mitotic cell cycle process; part of mitotic DNA replication
Aspect: biological process
Evidence codes: IEA electronic annotation; ISO sequence orthology

Genes annotated directly (1):
- Cdt1 (chromatin licensing and DNA replication factor 1): involved in, IEA; ISO
